# taurine dioxygenase activity

Organism: Pseudomonas aeruginosa PAO1
Source: Gene Ontology annotations
Aspect: molecular function
Evidence codes: IBA biological aspect of ancestor

Catalysis of the reaction: 2-oxoglutarate + O2 + taurine = aminoacetaldehyde + CO2 + succinate + sulfite.

Genes annotated directly (3):
- PA0194 (hypothetical protein): enables, IBA
- PA2310 (hypothetical protein): enables, IBA
- tauD (taurine dioxygenase): enables, IBA

Identifier: GO:0000908
Parent terms: is a 2-oxoglutarate-dependent dioxygenase activity
